Organism: Homo sapiens
Source: miEAA, NPInter precursor

microRNAs (1):
hsa-mir-216b

microRNA set: NONHSAG005289
